PD181978
Homo sapiens, Probes & Drugs

Targets (9):
- CA2 (carbonic anhydrase 2): biochemical pActivity 7.3
- CA7 (carbonic anhydrase 7): biochemical pActivity 8.21
- CA12 (carbonic anhydrase 12): biochemical pActivity 7.68
- CA13 (carbonic anhydrase 13): biochemical pActivity 6.9
- CA5A (carbonic anhydrase 5A): biochemical pActivity 8.14
- CA1 (carbonic anhydrase 1): biochemical pActivity 7.21
- CA9 (carbonic anhydrase 9): biochemical pActivity 7.72
- AMPC: biochemical pActivity 4.55
- CA5B (carbonic anhydrase 5B): biochemical pActivity 8.15
